# Leydig cell hypoplasia

Organism: Rattus norvegicus
Source: Alliance of Genome Resources disease annotations
Evidence codes: IEA electronic annotation

A pseudohermaphroditism that has material basis in homozygous or compound heterozygous mutation in the LHCGR gene on chromosome 2p16.3.

Associated genes (1):
- Lhcgr (luteinizing hormone/choriogonadotropin receptor): implicated via orthology, IEA based on LHCGR (Hsa)

Identifier: DOID:0112259
Synonyms: 46,XY Disorder of Sex Development Due To LH Defects; 46,XY disorder of sex development due to LH resistance or LHB deficiency; 46,XY disorder of sex development due to luteinizing hormone resistance or luteinizing hormone beta subunit deficiency; 46,XY DSD due to LH resistance or LHB deficiency; 46,XY DSD due to luteinizing hormone resistance or luteinizing hormone beta subunit deficiency; Leydig Cell Agenesis
Parent terms: is a autosomal recessive disease; is a pseudohermaphroditism; is a 46, XY Disorders of Sex Development
